Viral_Cairo08_31genes
Homo sapiens, GeneSigDB

Table S6a. Overrepresented GO Terms among Genes Differently Expressed between HBs and Nontumor Livers Over-represented GO terms among upregulated genes in HBs versus non-tumor livers. Array count: Number of genes of the GO category in HG-U133A Affymetrix array. List count: Number of genes of the GO category in the list of differentially expressed genes between HBs and non-tumor livers (Table S3).

Tissue: Viral
Study organism: Human
Platform: affy_U133A
Source paper: PMID 19061838, TableS6a1

Genes (17):
AASS, ABAT, ALDOB, BCAP31, CLEC4M, CYB5A, CYP1A2, ETFA, GCDH, HUWE1, IL17RA, PAIP1, SDS, SF3A1, SPTLC1, TENM1, USP22
